GeneRIF Biological Term Annotations
Organism: Homo sapiens
Source: Harmonizome
Statements describing functions of genes distilled from biomedical publications

## dtd1
D-tyrosyl-tRNA deacylase 1. The protein encoded by this gene is similar in sequence to histidyl-tRNA synthetase, which hydrolyzes D-tyrosyl-tRNA(Tyr) into D-tyrosine and free tRNA(Tyr). The encoded protein is found in the cytoplasm. [provided by RefSeq, Jul 2008] (NCBI Entrez Gene Database, 92675)
Genes: DTD1, PDGFRB

## dda3
Genes: BAX, KIF2A, PSRC1, TP53, TP53BP2, TP73

## alox12b
arachidonate 12-lipoxygenase, 12R type. This gene encodes an enzyme involved in the converstion of arachidonic acid to 12R-hydroxyeicosatetraenoic acid. Mutations in this gene are associated with nonbullous congenital ichthyosiform erythroderma. [provided by RefSeq, Jul 2008] (NCBI Entrez Gene Database, 242)
Genes: ALOX12B, ALOXE3, TGM1, TP63

## xyltii
Genes: XYLT1, XYLT2

## blid
BH3-like motif containing, cell death inducer. This gene encodes a BH3-like motif containing protein involved in cell death. The encoded protein may induce apoptosis in a caspase-dependent manner. The protein is localized in both the cytoplasm and the mitochondrion. [provided by RefSeq, Aug 2011] (NCBI Entrez Gene Database, 414899)
Genes: BCL2L1, BLID, IGH, MIR100HG

## micellar
Genes: CYP2C19, SNCA

## xpadeficient
Genes: ATR, POLH, XPA

## xaf1we
Genes: XAF1, XIAP

## hnf1alphabeta
Genes: B3GALT5, HNF1A, HNF1B

## cgb5
Genes: CGB3, CGB5, CSH1, MTA3, SNAI1

## ubl4a
ubiquitin-like 4A.  (NCBI Entrez Gene Database, 8266)
Genes: BAG6, GET4, UBL4A

## pancreastatin
Genes: CHGA, TAC1

## mammaglobina
Genes: HLA-A, SCGB2A2

## trim45
tripartite motif containing 45. This gene encodes a member of the tripartite motif family. The encoded protein may function as a transcriptional repressor of the mitogen-activated protein kinase pathway. Alternatively spliced transcript variants have been described.[provided by RefSeq, Mar 2009] (NCBI Entrez Gene Database, 80263)
Genes: ELK1, JUN, TRIM45

## cyp26a1
Genes: CYP26A1, CYP26B1, CYP26C1, RARA

## antia1
Genes: ABO, B3GALNT1

## xisth3k27me3
Genes: LRIF1, SMCHD1

## papl
Genes: DEPDC5, IL10RB, ACP7

## complexin
Genes: CPLX1, CPLX2, HTT, SYT1

## huntingtinassociated
Genes: HAP1, HTT, PCM1

## cyp1a12a
Genes: CYP1A1, CYP1A2, EPHX1, GSTM1, GSTT1, XRCC1

## d19h
Genes: ABCG5, ABCG8

## vegfr1vascular
Genes: FLT1, PGF, VEGFA

## x11beta
Genes: APBA1, APBA2, APP

## cav14
Genes: CABP4, CACNA1F

## xizang
Genes: HLA-A, HLA-B, HLA-DRB1

## hcrtr2
hypocretin (orexin) receptor 2. The protein encoded by this gene is a G-protein coupled receptor involved in the regulation of feeding behavior. The encoded protein binds the hypothalamic neuropeptides orexin A and orexin B. A related gene (HCRTR1) encodes a G-protein coupled receptor that selectively binds orexin A. [provided by RefSeq, Jan 2009] (NCBI Entrez Gene Database, 3062)
Genes: HCRTR1, HCRTR2, HLA-DRB1, TNF

## hsos1
Genes: GRB2, KRAS, RASA1, SOS1

## mast2
microtubule associated serine/threonine kinase 2.  (NCBI Entrez Gene Database, 23139)
Genes: MAST1, MAST2

## chronotype
Genes: ABCC9, OPN4, PER3

